PLD1 (Homo sapiens): relations recorded in curated interaction databases

PLD1 interacts with ACTA1 (HPRD) [PMID 12388543]; ACTB (BioGRID/HPRD) [PMID 11373276]; ACTG1 (BioGRID/HPRD) [PMID 12388543]; AHCYL1 (BioGRID) [PMID 33961781]; AKAP11 (BioGRID) [PMID 33961781]; AMPH (BioGRID) [PMID 10764771]; ANKMY2 (BioGRID) [PMID 35007762]; ANKS3 (BioGRID) [PMID 33961781]; ANLN (BioGRID) [PMID 31586073]; AP3B1 (BioGRID) [PMID 35007762]; AP3B2 (BioGRID) [PMID 35007762]; AP3M1 (BioGRID) [PMID 35007762]; APBA2 (IntAct/BioGRID) [PMID 28514442]; APP (IntAct) [PMID 32814053]; ARF1 (BioGRID/HPRD) [PMID 9688545, 26344197, 35844135]; ARF6 (BioGRID/HPRD) [PMID 12379803, 34079125, 35844135]; ARHGAP22 (BioGRID) [PMID 35007762]; ARIH1 (HPRD) [PMID 10926929]; ARL11 (BioGRID) [PMID 35844135]; ARL14 (BioGRID) [PMID 35844135]; ASCL4 (IntAct) [PMID 32814053]; ASIC2 (BioGRID) [PMID 33961781]; ATP6AP2 (IntAct/BioGRID) [PMID 26496610]; BACH2 (BioGRID) [PMID 33961781]; BIN1 (BioGRID) [PMID 10764771].
PLD1 interacts with BRD3 (BioGRID) [PMID 31753913]; C5AR2 (IntAct/BioGRID) [PMID 28514442, 33961781]; CACNG5 (IntAct/BioGRID) [PMID 28514442, 33961781]; CAV1 (HPRD) [PMID 10090765, 12429840]; CCDC85A (BioGRID) [PMID 33961781]; CD6 (BioGRID) [PMID 33961781]; CD81 (IntAct) [PMID 32900848]; CDC42 (BioGRID/HPRD) [PMID 10747870, 31871319]; CDH5 (IntAct/BioGRID) [PMID 28514442, 33961781]; CEP135 (IntAct/BioGRID) [PMID 26496610]; CFAP20 (BioGRID) [PMID 35007762]; CFL1 (IntAct/BioGRID) [PMID 17853892, 33784016]; CLSTN1 (BioGRID) [PMID 33961781]; CXCR4 (BioGRID) [PMID 33961781]; DCAF1 (BioGRID) [PMID 35007762]; DCAF6 (BioGRID) [PMID 36688959]; DDR2 (IntAct/BioGRID) [PMID 35384245]; DDX39A (BioGRID) [PMID 32393512]; DNAJB5 (BioGRID) [PMID 33961781]; DOT1L (BioGRID) [PMID 35850772]; DVL2 (BioGRID) [PMID 36398662]; EGFR (HPRD) [PMID 11459228]; EGLN1 (BioGRID) [PMID 25361009]; EIF2B3 (BioGRID) [PMID 35007762]; EIF2B5 (BioGRID) [PMID 33961781].
PLD1 interacts with ESRP1 (IntAct) [PMID 32814053]; FANCG (IntAct) [PMID 32814053]; FAXC (BioGRID) [PMID 33961781]; FTL (BioGRID) [PMID 33961781]; GJD3 (BioGRID) [PMID 34079125]; GPR156 (IntAct/BioGRID) [PMID 28514442, 33961781]; GPT (BioGRID) [PMID 33961781]; HEATR3 (BioGRID) [PMID 33961781]; HIF1A (BioGRID) [PMID 25361009]; INCA1 (IntAct) [PMID 32814053]; ING3 (IntAct/BioGRID) [PMID 26496610]; INSYN1 (BioGRID) [PMID 33961781]; KCNA4 (BioGRID) [PMID 33961781]; KCNJ2 (IntAct) [PMID 32541000]; KCTD17 (IntAct/BioGRID) [PMID 26186194, 28514442, 33961781]; KIF14 (BioGRID) [PMID 31586073]; KRAS (BioGRID) [PMID 34079125]; LAMP1 (BioGRID) [PMID 34079125]; LAMP2 (BioGRID) [PMID 34079125]; LAMP3 (BioGRID) [PMID 34079125]; LAMTOR1 (BioGRID) [PMID 34079125]; LIAT1 (IntAct) [PMID 32814053]; LMO7 (IntAct/BioGRID) [PMID 30021884]; LTBP2 (BioGRID) [PMID 33961781]; LURAP1 (BioGRID) [PMID 33961781].
PLD1 interacts with LYN (BioGRID) [PMID 34079125]; MAGEA9 (BioGRID) [PMID 33961781]; MAGEA9B (BioGRID) [PMID 33961781]; MARCKS (BioGRID) [PMID 34079125]; MCC (BioGRID) [PMID 33961781]; MIER2 (IntAct/BioGRID) [PMID 26186194, 28514442, 33961781]; MKRN2 (BioGRID) [PMID 32460013]; NPC1 (BioGRID) [PMID 33144569]; OSBPL5 (IntAct/BioGRID) [PMID 28514442, 33961781]; PEA15 (BioGRID/HPRD) [PMID 10926929, 24710276]; PER2 (BioGRID) [PMID 33961781]; PIP5K1A (HPRD) [PMID 11032811]; PIPSL (BioGRID) [PMID 33961781]; PJA2 (BioGRID) [PMID 35007762]; PKN1 (BioGRID/HPRD) [PMID 11259428]; PKN3 (IntAct/HPRD) [PMID 11259428]; PLCG1 (IntAct) [PMID 19323535]; PLCG2 (BioGRID/HPRD) [PMID 16923831]; PLD3 (BioGRID) [PMID 35007762]; POLH (IntAct/BioGRID) [PMID 26496610]; PPM1G (BioGRID) [PMID 35007762]; PRKAR1B (BioGRID) [PMID 33961781]; PRKCA (BioGRID/HPRD) [PMID 11459228, 12839565, 16923831]; PTGES3 (BioGRID) [PMID 33961781]; RAB11A (BioGRID) [PMID 34079125].
PLD1 interacts with RAB2A (BioGRID) [PMID 34079125]; RAB35 (BioGRID) [PMID 34079125]; RAB5C (BioGRID) [PMID 34079125]; RAB7A (BioGRID) [PMID 34432599]; RAB9A (BioGRID) [PMID 34079125]; RAC1 (HPRD) [PMID 11950936]; RAC2 (BioGRID) [PMID 31871319]; RAF1 (BioGRID) [PMID 36244648]; RALA (BioGRID/HPRD) [PMID 9207251, 9688545, 10611224]; RHEB (IntAct/DIP/BioGRID) [PMID 18550814]; RHEX (IntAct/BioGRID) [PMID 26186194, 28514442, 33961781]; RHOA (BioGRID/HPRD) [PMID 11311142, 12593858, 31871319, 35844135]; RHOB (BioGRID) [PMID 31871319, 34079125]; RHOG (HPRD) [PMID 12376551]; RHOQ (BioGRID) [PMID 31871319]; RPS6KA3 (IntAct/DIP) [PMID 18550821]; RYK (BioGRID) [PMID 33961781]; S100A10 (IntAct/BioGRID) [PMID 30021884]; SIRT1 (BioGRID) [PMID 33961781, 35007762]; SLC31A1 (BioGRID) [PMID 33961781]; SNCA (BioGRID/HPRD) [PMID 11821392]; SNX27 (BioGRID) [PMID 34315543]; SPACA1 (IntAct/BioGRID) [PMID 26186194, 28514442, 33961781]; SPIRE1 (IntAct) [PMID 32814053]; SRC (BioGRID) [PMID 12697812].
PLD1 interacts with STXBP1 (IntAct/HPRD) [PMID 14744865, 19323535]; SYNC (IntAct) [PMID 32814053]; TCF3 (IntAct) [PMID 32814053]; TEX264 (IntAct/BioGRID) [PMID 26186194, 28514442, 33961781]; TMEM63C (BioGRID) [PMID 33961781]; TMEM74 (BioGRID) [PMID 33961781]; TNFRSF19 (IntAct/BioGRID) [PMID 28514442, 33961781]; TP53 (BioGRID) [PMID 32807901]; TP53BP1 (IntAct) [PMID 32814053]; UBE2O (IntAct/BioGRID) [PMID 28514442, 33961781, 34921745]; VHL (BioGRID) [PMID 25361009]; VIRMA (BioGRID) [PMID 29507755]; ZC3H18 (BioGRID) [PMID 35007762]; ZCCHC10 (BioGRID) [PMID 33961781]; ZRANB1 (BioGRID) [PMID 35944360]; ZRANB2 (IntAct/BioGRID) [PMID 26186194, 28514442, 33961781]; ZSWIM8 (BioGRID) [PMID 35007762].
PLD1 is in a complex with PLCG2 (CORUM) [PMID 16923831]; PRKCA (CORUM) [PMID 16923831].